microRNA set: NFAT5
Species: Homo sapiens
Database: miEAA, NPInter precursor

microRNAs (2):
hsa-mir-24-1, hsa-mir-122
